# medulla layer M10

Organism: Drosophila melanogaster
Source: FlyBase phenotype annotations (phenotypic class, or the anatomical structure affected)

Inner-most layer of the medulla. Practically it is defined by the height of the T4 neuron terminal arborizations.

Genes whose perturbation gives this phenotype (3):
- CadN (Cadherin-N): CadN<M19> (somatic clone) PMID:21297619
- PlexA (Plexin A): PlexA<22> (P-stage) PMID:38738602
- vvl (ventral veins lacking): vvl<dfr-E82> (somatic clone) PMID:21303851

Identifier: FBbt:00003760
Synonyms: T4 layer
Parent terms: is a medulla layer; part of inner medulla
